Gene list: RKO LARGE INTESTINE TenPx04
Species: Homo sapiens
Database: Enrichr library CCLE Proteomics 2020
Set type: proteins with high abundance in a cell line or tissue by mass spectrometry
Resource: https://portals.broadinstitute.org/ccle

Genes (487):
RPL18, SETX, RPL27, CPNE3, HSP90AB3P, CAMK1, USP22, RPL35A, TTPAL, NCAPD2, FANCL, CC2D2A, TIFA, GSTA2, RPS17, ALKBH1, FBXO30, BCL10, POLE2, RPL15, AKAP6, HMGXB3, XYLT1, ZEB1, ESCO2,
ARHGAP31, DPM1, LAPTM4B, HERC3, CDC123, FBXL6, DUSP11, NABP1, CERS5, POP1, DDX18, ZNF92, EXOSC6, SDAD1, OXCT1, CDCA7, WDR46, ZNF747, MRS2, IRF5, NUP188, SESN2, SGSM1, PRELID1, RPL12,
SELENON, ETNK1, ANKS6, RAD51C, UTP15, PET117, BBS1, DDX51, TTF1, RPS19BP1, TIGD2, DNLZ, COPS7A, SMAGP, ARL2BP, RPLP0, NTMT1, C15orf61, GREB1L, ZER1, MTBP, LARGE1, RPL7A, RPL7, CORO1C,
IPO8, TGS1, TTLL5, GINS1, KCNK6, ERCC1, PSMD2, MLXIP, ENTPD2, CCNB1, UPP1, RPS9, DCLRE1C, SETD6, TOP1, LONP2, DCAF13, EFL1, EXOSC10, SPRY4, IFITM2, MAGOHB, RNF145, CDK17, DISP1,
ZBTB33, HIF1A, PCED1B, UGT8, MCUB, METTL8, SGK3, IFRD2, SLC3A1, GSPT2, GTPBP4, FANCI, CCNE1, MAPK11, EXOSC5, BCCIP, KDM6B, TMEM70, APOBEC3B, ABO, SRPK1, NIP7, DALRD3, DPM3, MASTL,
ELAC2, MPHOSPH8, MTDH, EIF3A, AADAT, ORM2, TRIT1, MFHAS1, TERF1, NOTCH2NLA, CDC27, DIMT1, TTLL4, RPS13, CFAP20, ETS2, CHD1, POLR2B, SMDT1, NEIL2, PIGW, USP1, ATAD5, ZNF121, WDFY2,
RANBP6, JAKMIP2, BST2, TRMT5, PAPOLG, CAPRIN2, SLX9, ZNF564, TXLNG, SMC4, SCN3A, H2AX, TELO2, SAMD8, PYROXD1, KNDC1, THNSL1, ORM1, CMTR2, TENT4B, IFI16, HAUS2, GOLGA8Q, ABCF2, NAA40,
GLYCTK, JUN, SLC71A1, STAU1, STK4, TBP, RPL11, C9orf72, NCAPD3, KLHDC3, SPOUT1, EED, BIRC2, MT1L, CC2D1A, BTBD9, ZXDB, RPL3, USP51, TRPC4AP, GTF3C5, PRODH2, ALPK2, C2CD2, TRMT11,
EXOSC7, CSNK2A1, NXF1, IPO4, NSMAF, NOM1, NOC3L, CEP85L, SMIM12, C18ORF21, MYOC, KLHL18, SLC25A32, NIFK, MTPAP, BRIP1, CIZ1, TRPC1, RPL13, HBB, SNTA1, GLIPR1, KBTBD6, TCF25, DDX25,
TRMT6, DLC1, AMMECR1L, CENPO, ASB6, IL32, RIPK2, SNAPC4, COA8, C2orf42, ZNF706, KIF22, EIF3E, TEFM, DDX5, ZNF791, COP1, MRTO4, ELL, RPL9, RBPJ, MAP3K10, TIMM23, UNC119, IPO11,
ZFX, SLC25A18, OGFOD1, APOA2, ZNF724, CORO2B, RLIM, AGTPBP1, PROCR, RIF1, GEMIN4, RCL1, METTL17, FYTTD1, WNK2, F7, HBG2, RPS5, MAD2L1, DMRTA2, ZNF710, BAZ2A, ZMYM1, NCBP1, SPHK1,
RPS25, PIAS2, AKR1C4, FEM1A, AHSG, DPH7, FRMD6, SUPT3H, SMURF2, STYX, TOMM34, ZNF823, UAP1, RPL35, SAT2, ELOF1, BRSK2, EYA3, EXOSC3, ZNF16, SUZ12, TFIP11, OLFM2, DTD2, STRIP2,
RPL26, HAUS6, TMEM94, CTU1, CNOT6, NUDCD1, FBXW11, NUCLEOLIN, RPS14, HP, FBXO21, WDR6, RPL36, FTSJ1, NAV3, RPL23, RRP1B, COX18, CLCN2, TUBGCP4, C9orf78, ASXL1, HAUS4, ZNF770, MEA1,
PDILT, UTP18, TIMM17A, BEND7, PKN3, FRMD4A, DESI2, TEDC1, SMTN, H4C1, UCK1, PREX2, UTP25, HASPIN, GSTM1, DENND5A, PODXL2, UBL5, MTERF3, ZNF672, NOP2, MED27, KCTD5, CDC20, SLC52A2,
MAPK8, DDX3X, GEN1, RPS18, RRN3, ABL1, TYW3, MCM10, CALB2, KLHL20, OSBPL8, RPL8, TAF1A, RASA2, AREL1, PLD6, TMEM231, CEP135, TAF2, TOR4A, KIN, SERPINE1, UPK3B, ZBTB21, SMURF1,
RPS7, ZSCAN29, PTRH1, FAM91A1, TTBK1, PRIM1, PANK3, GEMIN5, HELB, SPATA13, TNKS, TBC1D13, ECPAS, HK2, PSME4, FPGS, GCFC2, DNMT1, GTF2H4, TSLIG3A, DDX31, PDE12, SHANK1, OPLAH, CGAS,
CD248, EZH2, CAPN15, PUS7L, TRMT44, UTP11, CCDC138, CNOT6L, MT-CYB, CIP2A, PIAS4, GTF3C4, TDP1, CDK7, FASTKD5, TANGO6, PAPOLA, CCDC60, ARRB2, RPS15A, ZCCHC4, FCF1, PEX5, MSANTD3, SHQ1,
LRRC17, BTBD10, RNF6, BUD31, H1-3, RPL22L1, FAM241A, SENP1, TRNT1, DFFB, KEAP1, PDK1, URB2, PRIM2, DTWD1, ROMO1, DDX21, DIS3L, FBH1, XPO6, S100A2, GLRX, SBNO1, KLHL26, RRP7A,
SLC27A4, TBC1D31, RPS4X, TOPBP1, JMJD1C, DCAF4, SIGLEC6, MIGA2, STK35, FOSL1, ARAP3, APOBEC3A, SPATA33, DONSON, RASSF1, SH3BP5L, TSR3, PSMC1, ALDH18A1, SCNN1G, SRFBP1, SERPINB10, KRR1, BAZ1A, MTFR2,
GTF2H3, CSNK2A2, FBXW5, WDR20, SNAPC1, KATNB1, CRADD, TSR1, PRPF18, TRIM39, ZBTB9, MT1G
